TRAFD1 (TRAF-type zinc finger domain containing 1)
Homo sapiens, ChEA3, Enrichr query co-occurrence library

Content: the 300 genes that most often appear with the factor in gene lists submitted for enrichment analysis

Co-occurring genes (299):
STAT1, IRF1, SEC14L2, STAT2, GBP2, IFIT3, NCOA3, PARP14, IFIT2, CXCL10, IRF7, PSMB9, IFIH1, RIGI, UBE2L6, PARP9, IFI35, RSAD2, LGALS3BP, ISG15, PARP12, CDKN1A, SAMD9L, AURKB, RTP4,
ISG20, OASL, IFITM3, DTX3L, USP18, PSMB8, IFIT1, CD274, OAS3, GBP4, IFI44, ZNFX1, XAF1, OAS2, HOOK2, DHX58, RNF213, PSMB10, SEC14L3, SOCS3, PXDN, ADAR, PML, JUNB, EIF2AK2,
LY6E, TRIM21, SAMHD1, TNFSF10, NMI, STAT3, IRF9, TXNIP, WARS1, B2M, NAMPT, BHLHE40, HERC6, DDX60, NLRC5, EPSTI1, NFKBIA, ICAM1, CMPK2, TRAF3, LRIG1, ATF3, PSME1, ZBP1, UBA7,
MX1, SP110, ZFP36, GADD45B, MOV10, FOS, BST2, EGR1, CASP4, NPPC, KLF6, TAPBP, NAPSA, GBP5, DUSP12, GBP3, PSME2, ITM2C, SP100, SLC38A1, JAK2, MCL1, TMEM140, SLFN5, PRNP,
TNFAIP3, SOCS1, HMOX1, MX2, CD44, HELZ2, CCL5, TDRD7, LAP3, BTG2, SDC4, BTG1, DNPEP, AHNAK, ZC3HAV1, CASP1, GRN, OGFR, TRIM25, PRKCSH, CSRNP1, IFITM1, TGM2, CD74, RNF19B,
FANCA, DDR2, CD47, PARP10, DDIT4, TNFAIP2, GLRX, HOOK3, JUN, CTSS, CTDSP2, LONP1, IL15RA, VIM, MYD88, UNC93B1, GCH1, PKN1, SGK1, MXD1, GLUL, IL1RN, DUSP5, PLSCR1, MARCKSL1,
MARCKS, LGALS9, FASN, PTP4A3, MLKL, SHISA5, IRF8, BIRC3, IL15, TENT5A, MT2A, SQSTM1, ZFP36L1, NFKBIZ, DPYSL2, LYN, MAFB, LGMN, TNFRSF1B, CASP7, ABCA1, TOR3A, FLNB, PFKFB3, FGL2,
CCL2, MTCH1, CLIC4, OAS1, TINAGL1, CSTB, BCL3, CEBPB, RHBDF2, POLR1G, C3, CFLAR, LMNA, PIGU, MAP3K8, NCOA7, NFKB2, MVP, RGS2, CD40, THEMIS2, TIPARP, CTSC, IRF2, NDRG1,
ACSL1, PTPN1, NUB1, SERPING1, MRTFA, HOOK1, RHOB, HECA, ARID5A, PFKP, LITAF, IFI30, GNB4, ADM, BCL6, PIK3AP1, GSN, STOM, TRIB1, BATF2, RBCK1, ARID5B, ID2, MTHFD2, BASP1,
STX11, DUSP6, LGALS13, VEGFA, PMAIP1, ANXA2, ARHGEF3, DLEC1, EPRS1, LIMA1, TLR2, GLIPR2, FBXO6, DDOST, TGFBI, IER3, SERPINB9, PIK3R1, GRINA, UGCG, DRAM1, LGALS3, CD38, LGALS1, IFI16,
PLAUR, JUP, FKBP5, SOD2, PDPK1, SPATS2L, CD82, THBS1, POLR1B, GBP1, FN1, AXL, CTSH, CITED2, PLAAT3, RNF114, NFIL3, SLC2A1, AGRN, CHEK2, LMNB1, OPTN, PSMA7, FOSL2, NT5C3A,
CALHM6, APOL6, MYOF, GDF15, PPP1R15A, PDE4B, CFB, CTSB, TNFSF13B, SERPINB8, IRS2, ALCAM, HSPB1, IRF2BP2, XRN1, CKB, B4GALT5, CD83, TAPBPL, PKM, PLEK, SNX10, SP140, ST3GAL5
